# positive regulation of natural killer cell mediated cytotoxicity directed against tumor cell target (GO:0002860)

Organism: Mus musculus
Source: miEAA, GO Annotations indirect mature

microRNAs (6):
- mmu-miR-17-5p
- mmu-miR-3473c
- mmu-miR-1927
- mmu-miR-684
- mmu-miR-301b-3p
- mmu-miR-3103-3p
